Cell type: vein endothelial cell of respiratory system, main bronchus
Species: Homo sapiens
Database: Human Reference Atlas ASCT+B tables
Located in: respiratory system venous endothelium
Organ: main bronchus

Gene markers (7):
- ACKR1 (atypical chemokine receptor 1 (Duffy blood group))
- EPHB4 (EPH receptor B4)
- NOTCH4 (notch receptor 4)
- NR2F2 (nuclear receptor subfamily 2 group F member 2)
- ECSCR (endothelial cell surface expressed chemotaxis and apoptosis regulator)
- CLEC14A (C-type lectin domain containing 14A)
- CLDN5 (claudin 5)

Protein markers (4):
- ACKR1 (atypical chemokine receptor 1 (Duffy blood group))
- EMCN (endomucin)
- PECAM1 (platelet and endothelial cell adhesion molecule 1)
- VWF (von Willebrand factor)
